# hsa-miR-381

Organism: Homo sapiens
Source: Harmonizome dataset TargetScan Predicted Conserved microRNA Targets
Set type: microRNA
Association: target gene-microRNA associations predicted using conserved miRNA seed sequences
Measurement: association by computational motif search

microRNA 381. microRNAs (miRNAs) are short (20-24 nt) non-coding RNAs that are involved in post-transcriptional regulation of gene expression in multicellular organisms by affecting both the stability and translation of mRNAs. miRNAs are transcribed by RNA polymerase II as part of capped and polyadenylated primary transcripts (pri-miRNAs) that can be either protein-coding or non-coding. The primary transcript is cleaved by the Drosha ribonuclease III enzyme to produce an approximately 70-nt stem-loop precursor miRNA (pre-miRNA), which is further cleaved by the cytoplasmic Dicer ribonuclease to generate the mature miRNA and antisense miRNA star (miRNA*) products. The mature miRNA is incorporated into a RNA-induced silencing complex (RISC), which recognizes target mRNAs through imperfect base pairing with the miRNA and most commonly results in translational inhibition or destabilization of the target mRNA. The RefSeq represents the predicted microRNA stem-loop. [provided by RefSeq, Sep 2009] (NCBI Entrez Gene Database, 494330)

Genes (879):
NOC3L, DCAF12, FAM107B, UBAP2L, MATN2, HOOK3, CEP76, UBN1, GRM5, WIPI1, PARD6B, GTF2I, CHD2, GABARAPL1, SFRP2, HBP1, RRAGD, CWC22, ATRN, LRRC4, UBR1, FNIP1, IL15RA, KCNE3, EPB41L1,
MITF, MARK1, MPHOSPH9, VASH2, RAB2A, ANO4, ACBD5, CACNB2, PCDH8, DVL2, NFKBIA, LZTS2, FILIP1L, SLCO2B1, ARHGEF33, MAP3K20, JAG2, ORC2, VAMP1, LRP6, RNF144A, RBM24, NRXN1, PTP4A1, FGFR2,
ZFAND3, DMTF1, TRIM63, GRM8, ADGRG2, SENP6, PTCH1, GOLGA1, KCNH5, BTBD1, PRR12, DCC, SALL1, TMEM168, ZSWIM4, GFRA1, ZBTB22, USP34, CARMIL3, RBPJ, CLCF1, SCAF8, MED14, ID2, CHMP1B,
DIO2, PTBP3, YTHDC1, IQSEC2, RAPGEF5, SLMAP, MAGI1, VBP1, LRRC8B, ZFPM2, LEF1, RRAS2, VCPIP1, PSIP1, LCORL, BIVM, SNX29, UBE4A, PAN3, NHS, SPTSSA, RBM12B, ATP2A2, TRIO, SIAH1,
SLC71A2, EIF1, NR5A2, ASXL2, SNX27, SLC17A5, KMT2C, KCNA4, EN1, ZNF740, EIF4G3, CPSF6, PPP4R3B, R3HDM2, TBC1D15, PCYOX1, GRIA1, MOSMO, CNOT2, CCNK, CHD4, ICE1, PNN, DPH6, ARAP2,
EPB41, TM4SF1, SEMA6D, SGK3, C8orf44-SGK3, EIF4G2, HNRNPR, CRK, HOXA9, BTBD7, SYT11, ENO4, PPP1R14C, JADE2, ARK2N, TET3, APPBP2, NAMPT, UBR5, ZBTB33, PPARGC1B, PDS5A, STX16, KLHL15, PRDM12,
JPH3, DENND4C, RAB39B, MIMS2, AFF1, RRN3, LURAP1L, JPH1, GPC6, CHTOP, NLK, NDUFAB1, ETS1, ARHGAP24, GRIP2, MID2, KIF1B, APAF1, ZBTB34, PBX1, KLF12, MTMR12, ZNF521, FAM222A, ZDHHC23,
ORC4, PNRC1, ETF1, NBEA, ZFHX3, FOXF2, PEX13, KLF3, CGGBP1, ATP1B1, MEIS2, FKBP5, MYH10, USP15, CSRNP3, RAP2C, HSPA13, LARP1, LARP4, RETREG3, SEPHS1, RNF2, SCARB2, ELOVL7, R3HDM1,
SNRK, NFIA, CADPS2, NHLH2, MCC, NACC2, SELE, SYNCRIP, POU4F1, PHF21A, CCNT2, GATAD2A, SH2B3, NRF1, PAPOLA, CCND2, KDSR, KANSL1, HNRNPH2, WEE1, HIPK1, UBE3A, KHDRBS1, MSL2, VPS13B,
STRBP, ANK3, UBE2E2, RPL36A-HNRNPH2, SIPA1L2, PDS5B, FAM117A, YTHDF1, CNOT1, RALGPS1, ATXN7L1, TEAD1, CEP41, TENM1, KALRN, DLC1, PCSK2, KPNA6, SSH2, RYBP, CBX5, RNF114, ACVR2B, NTN4, SORBS1,
NKRF, STX12, CHD9, GAS2, ANKRD50, XPO7, ARHGAP35, PDAP1, DAG1, TRPC4, DIP2C, SOX4, PPM1D, DCAF10, CTNNA2, PRRC2A, MAVS, SNRNP40, ROCK2, RPS6KA3, RBBP4, MED13, CUL5, PURG, BIRC6,
ST8SIA2, MED13L, FGF7, PHF2, SLC6A8, ZNF532, RPRD1B, SETDB2, MLLT6, MTX3, FAM168B, GPC1, ASPHD2, GRAMD4, TENT5A, CNKSR3, ELOVL2, NUCKS1, SOX9, ACVR1, SYVN1, FA2H, PPFIA1, RNF149, ACTG1,
EMSY, TVP23C, SRGAP2, DLL4, PKIA, GAD1, SP5, DGKD, TLE1, EPHB4, NAP1L5, ESRRG, MNX1, GORASP2, MAFG, EPS8, IRF2BP2, ACSL3, RIMKLB, STXBP5L, BDNF, USF3, ITGAV, RSRP1, GALNT7,
KAT6B, FNBP4, ZBTB49, CDC42BPA, DNALI1, HYCC1, CASP8AP2, RNF19A, RAB33A, THAP12, MED6, ST6GAL2, PPP1R10, TMEM39A, CRACD, BTF3L4, DLL1, CNNM4, IER5, PIAS1, EXO1, CDC14B, UNC119B, RICTOR, MTF1,
NEUROG2, SAMD12, SOCS6, CRISPLD1, RNF111, ZFYVE21, TWIST1, MAP4, MAPRE2, MSANTD2, RPL22, KLF4, TAF4B, EML1, MMAB, VCL, WNT5B, C11orf58, KANSL2, SMO, EMP2, HEATR5A, HMGCR, LYSMD3, F3,
RAP1GDS1, KCNH1, MBNL1, CUX2, HMGXB4, MSRB3, UBXN2B, CCDC30, DHX40, CCNA2, ZBTB39, EFNB1, BNC2, GDAP2, IKZF2, ID1, CLDN1, IMPACT, IKZF4, PATL1, RBM5, FOXO1, KMT5B, BASP1, NASP,
KLF5, REV3L, SLC18A2, ATAD5, PDE7B, HECTD1, TGFB3, LIPG, GTF2E1, SLC35A5, NRP2, TCERG1L, CTU2, CRTC3, HCN4, RPRD1A, KIF5C, BNC1, NSD1, BHLHE40, COL1A2, CPNE2, KAT6A, HES1, NEUROD1,
ARHGAP44, FEZF1, FAM43A, LTN1, SEPTIN11, CFTR, KIN, CALM2, TXNDC5, SEZ6L, CLDN18, SEPTIN9, SOX2, ZMYND11, CCDC85A, EIF4A1, ARHGAP20, DCLK3, FRMD4A, KCNJ3, ARHGEF3, ZMYM6, ZBTB5, WASF3, PTPRE,
MYCBP, ESR1, BRF2, PLAG1, FZD3, MYT1L, IGF1R, SNAI1, PFKFB3, ZC3H4, SIK3, HIPK2, TMEM259, XPO1, TMEM170B, CYFIP1, DCUN1D3, SPRY1, ABI3BP, LIN9, SYNGR3, ZNF292, COL12A1, TRERF1, SUN1,
IREB2, JUP, NKTR, DLX2, PHACTR4, CD44, KCNE4, ARL1, HIVEP2, NR4A2, RAB6B, CCAR2, NFASC, GDF11, SGTB, ITFG1, PPP1R2, ZNF384, NDEL1, ANO1, TMEM184C, INO80D, PLEKHA6, TAOK1, ASAP2,
NFYB, NKX2-8, KPNA3, NPR3, CTNNB1, TLN2, STK40, DCUN1D4, HMGB1, MN1, RNF13, ITM2C, TNS3, GREB1, DAGLA, PDE10A, MLLT10, SLC2A13, CDC42, SBF2, ZMYM3, NR3C1, XPR1, AGPAT3, CILK1,
STK38L, GIN1, EEA1, KIAA0408, SRSF1, TFAP2B, B3GNT2, EFNA5, YY1, WWC1, RAPGEFL1, ITGA6, SLC38A1, CDC73, ADGRL2, FOXJ3, PCGF3, NOTCH3, FSCN1, OTUD3, ELF2, PCDH19, TMEM68, FBXO45, PI15,
SLC7A1, ADAMTSL3, LMO3, SP2, GABRB3, ERF, PPIL4, RFX1, PLXNA4, WAC, KIAA1217, PPP1R21, PTMS, PURA, FLRT3, GRHL3, RASGEF1A, GNB4, DCBLD2, RBSN, RNF216, EFNB2, CASD1, PAPOLG, CREBRF,
BCL11A, ARX, MEX3B, MAP3K2, KDM6A, SATB1, OSBPL3, BMPR1B, ZNF652, ST18, GULP1, SPAST, USP6, PHACTR2, AKAP12, VIRMA, KRAS, ZBTB44, HNRNPD, HOXC8, KIF11, SYF2, SIRPA, BICRAL, HNRNPA1,
NR2C2, NUP160, OPA1, IER5L, JAG1, DDX6, RRM2, ATP6V0A2, HMGB2, SETX, SLC23A2, TCF3, SPRY4, NFAT5, LCOR, ARMC8, USP25, INTS6, EVI2A, PAFAH1B1, LGR4, APPL1, KCTD12, TLCD4, NEXMIF,
CORO1C, FOXP2, ZMIZ1, VPS37A, ATP13A3, MYCN, ETS2, CUL1, MEIS1, HIVEP1, EGR3, RAB1B, NFIB, BAZ1B, DCAF7, AZIN1, DKK3, SMOC1, NUFIP2, PPP1R3F, LRRTM4, ELK4, MYCBP2, DENND2B, APP,
SLC39A10, RBFOX2, SNX9, GAS1, DEK, TBC1D4, SRSF10, LRRC1, RAB11B, LRFN1, MMGT1, CEBPA, SMARCB1, NLGN1, HIC1, CBL, LMO4, SPPL3, KDM5B, APBA1, GFPT1, HERC2, SLC34A2, EBF3, HSDL2,
LRRC7, DMXL2, BMPR2, SNCA, CCNY, TMED7, KCNQ3, VAPA, UTRN, FRMD4B, STYX, ITGA3, TGFBR1, ID4, FYTTD1, RABGAP1, BCLAF3, TSHZ3, AMMECR1, MARCHF1, GPR158, MYH9, CPEB3, SPRED1, ARID4B,
MEAF6, NIPBL, WAPL, USP12, ZIC1, LIN28A, GOLGA2, GSK3B, AHDC1, ZNF236, ERBB4, ARHGAP29, SHOX2, OTUD1, UBE2W, TASOR, ETNK1, AFF3, ATP2B2, RIF1, SMARCAD1, COL11A1, YES1, WNK1, AKAP6,
STK24, CNBP, MAFB, MARCHF6, FAM76B, CAB39, ARHGAP5, FMNL2, GRHL1, TAFA5, APC, USP7, AFF4, NT5C2, BTG1, NDFIP1, ADIPOR2, QTMAN, USP24, AGFG1, MIER1, SLC4A4, MALT1, ARK2C, CPEB2,
DYRK1A, INSIG1, HECTD4, WDR26, PM20D2, SP8, ST6GALNAC3, SMARCA5, ELAVL1, MARCKS, IQSEC1, ZBTB18, GIGYF2, YPEL1, LSM14A, N4BP2, FAM199X, TNRC6A, ANKRD12, FRS2, RCAN2, UBE2F, XIAP, BCL11B, HMGN2,
AKNA, CAMTA1, KCTD15, ZNF518A, NR2F2, CMTM4, ANTXR1, UBXN7, FOXN2, SLAIN2, ZDHHC2, SLITRK4, FBXO40, TANC2, EBF1, AAK1, PPM1K, KLF6, PRKAA1, MEF2C, TIAL1, VEZF1, CTBP2, FGF1, PPP2R2C,
SIK2, CELF2, THRB, ZNF592, HS2ST1, BCL2L11, DACH1, RORA, RNF40, WNT5A, CREBBP, EFCAB14, ITCH, PHIP, SPRY3, KDM7A, IPO7, KMT2A, CREBZF, LIN54, PTGFR, ZFHX4, CUL3, UBE2H, LRRC58,
CREB1, SORL1, TRPM7, UBL3, NUDT4, ATRX, SHANK2, LIN7C, SOCS5, SOX11, PPP1CB, SCAI, CACNA1C, WWC2, PPM1A, PPP3CA, ZBTB38, HDAC4, SLC6A17, SLC1A2, DLGAP2, MTCL3, ZNRF3, TSHZ2, SP1,
SMAD4, RAB8B, SCAMP1, CNOT6L, POU2F1, EEIG1, CPEB4, UNC5C, PRKCE, CLIP3, GRIN3A, PURB, LARP4B, RRP15, ADGRL1, SBNO1, ERCC4, ZNF148, USP46, TMEM260, CLSPN, GRM1, ZC3H12B, PRICKLE2, CLCN5,
GABRG1, QKI, ZNF697, WWC3

Link: http://www.targetscan.org/cgi-bin/targetscan/vert_70/targetscan.cgi?mirg=hsa-miR-381
